Golgi apparatus
Sus scrofa, Gene Ontology annotations

A membrane-bound cytoplasmic organelle of the endomembrane system that further processes the core oligosaccharides (e.g. N-glycans) added to proteins in the endoplasmic reticulum and packages them into membrane-bound vesicles. The Golgi apparatus operates at the intersection of the secretory, lysosomal, and endocytic pathways.

Identifier: GO:0005794
Synonyms: Golgi complex
Parent terms: is a intracellular membrane-bounded organelle; part of cytoplasm; part of endomembrane system
Child terms with annotated genes: Golgi membrane (429); GARP complex (5); Golgi lumen (9); cis-Golgi network (37); COG complex (10); COPI vesicle coat (13); clathrin coat of trans-Golgi network vesicle (16); Ric1-Rgp1 guanyl-nucleotide exchange factor complex (2); Golgi apparatus subcompartment (256); TRAPPII protein complex (6); TRAPPIII protein complex (2)
Aspect: cellular component
Evidence codes: IBA biological aspect of ancestor; IDA direct assay; IEA electronic annotation; ISS sequence or structural similarity

Genes annotated directly (24):
- OPTN (optineurin): is active in, IBA | located in, ISS; IEA
- LYSET (lysosomal enzyme trafficking factor): is active in, IEA | located in, IEA; ISS
- APP (amyloid beta precursor protein): is active in, IBA | located in, IEA; ISS
- GALNT4 (polypeptide N-acetylgalactosaminyltransferase 4): colocalizes with, IEA | is active in, IBA
- RASGRP1 (RAS guanyl releasing protein 1): part of, IEA
- FAM20C (FAM20C golgi associated secretory pathway kinase): colocalizes with, IBA | located in, IEA
- SMO (smoothened, frizzled class receptor): colocalizes with, IEA | is active in, IEA
- MTTP (microsomal triglyceride transfer protein): is active in, IBA | located in, IEA; ISS
- FAM20B (FAM20B glycosaminoglycan xylosylkinase): colocalizes with, IBA | located in, IEA
- ELMOD3 (ELMO domain containing 3): is active in, IBA; IEA
- RABAC1 (Rab acceptor 1): is active in, IBA | located in, ISS; IEA
- NRAS (NRAS proto-oncogene, GTPase): part of, IEA
- RAB1A (RAB1A, member RAS oncogene family): is active in, IBA | located in, ISS; IEA
- B4GALT5 (beta-1,4-galactosyltransferase 5): is active in, IBA | located in, IDA PMID:29546034; IEA
- RXYLT1 (ribitol xylosyltransferase 1): is active in, IBA | located in, IEA | part of, IEA
- FAM20A (FAM20A golgi associated secretory pathway pseudokinase): colocalizes with, IBA; IEA | located in, IEA
- GALNT1 (polypeptide N-acetylgalactosaminyltransferase 1): colocalizes with, IEA | is active in, IBA
- PDE2A (phosphodiesterase 2A): located in, ISS
- GALNT3 (polypeptide N-acetylgalactosaminyltransferase 3): colocalizes with, IEA | is active in, IBA
- FUT1 (fucosyltransferase 1 (H blood group)): is active in, IBA; IEA
- STK16 (serine/threonine kinase 16): is active in, IBA | part of, IEA
- GJA1 (gap junction protein alpha 1): located in, IDA (part of multinucleated giant cell) PMID:22470101; IEA
- ARL3 (ADP ribosylation factor like GTPase 3): located in, ISS
- SLC35A4 (solute carrier family 35 member A4): located in, ISS

Genes annotated directly: located in, IEA (488):
LTAP1, GIMAP8, GGA1, CHAC1, PCSK9, ZDHHC5, YES1, TRAPPC6A, FER1L6, LOC100513844, RHO, ELAPOR1, TPP1, PICALM, ARFGAP1, COPG1, LRP2, MMGT1, MTOR, NUCB2, AP3S2, FKRP, TMC6, GKAP1, PLK3,
YIPF7, RAB3GAP1, SLC30A7, FAM241A, ARAP1, MACF1, FGFR3, CBL, TRAPPC3L, AQP2, COPG2, FEM1A, COG3, FAM3C, LMAN2, YIPF6, PI4K2A, HHAT, SCYL1, RAB38, ANGPTL3, RAF1, SLC35B4, SPINT2, MAN1A1,
YIF1B, RAB13, RAB7B, ATP11B, SLC35G2, OLFM3, RNF183, AP3B1, TMEM45B, ASAP1, KDR, MBOAT4, LZTR1, MCFD2, RAB20, AP4M1, DENND4C, AKAP9, RNF122, SGMS2, TICAM2, PPP1R15A, FKTN, CHIC2, NMT2,
IL17RD, TSC2, ATP8B4, GOLPH3, CCDC88A, TMEM130, CLVS1, FURIN, ST8SIA4, SLC38A10, AP3M1, GARIN1A, PLPP3, KIF20A, GCNT4, CA4, USP6NL, RASEF, PKDCC, SLC39A9, SPP1, ATP2C1, WIPI1, DENND4B, USP33,
CABP7, SCAMP5, NAPG, LEPROT, SORL1, GDI1, FGF7, CCDC88B, STX16, PCSK7, AP1S3, GIGYF2, GLA, MAN1A2, ATP8A1, STX5, SERINC5, MPL, LYN, PKHD1, NUCB1, GGA3, AP3B2, SART1, B3GAT3,
RNF24, BSDC1, GOLGA5, SEC16A, STX6, BCL9, MSLN, AP1M2, XYLT2, SCLY, AP1G2, BET1L, SCYL3, RIPOR1, GORAB, OTOF, ACBD3, LOC100737108, AVPR1B, RAB39B, ENPP7, APOA5, CSPG5, LACTB2, LPCAT1,
PHETA2, ARFGEF2, USO1, GFY, SLC35E1, GBP5, SCYL2, SCAMP2, KDELR1, ARF4, FAM114A1, STX11, GALT, YIPF4, NUDT18, GOLGB1, ATP9B, YIF1A, FBXW8, SLC39A13, GOSR1, SH3RF1, ARFIP1, GDI2, ESR1,
SLC30A6, AP3S1, TRPM4, RSC1A1, RHBDD2, SLC35D4, GOLGA2, ABCA7, HTT, ACSL3, FUT9, COPB1, PLD1, COPE, MAPK8IP3, SLC24A5, B4GALT7, RAB29, ST3GAL1, APBA1, ZDHHC17, AP1S1, NEDD9, ACTL7A, LOC100625134,
ATP8B1, AZIN2, VCAM1, APC2, WDR11, FIBIN, CD74, TCP1, SRGN, PSENEN, CHST2, FAT2, AP1B1, RABL3, FGD4, CREG2, SLC26A11, SOD3, MAP2K2, SCOC, CLVS2, ARF2, FGF22, FAM174B, TMEM167B,
PDGFRA, LAPTM4A, LRRC4, DHH, NSG1, TRAPPC10, LOC100525311, HAS2, CLASP2, TXNDC8, VGF, EXOC3, AP4E1, NDRG2, PMEL, SYNDIG1L, SGSM3, CCDC186, APOH, DSE, PSEN1, MPPE1, IGF2R, GBP1, ATP7B,
VAMP5, TRAPPC6B, AP3M2, FUT7, AP1G1, JAKMIP2, PHEX, TNKS, A0A8W4FLU3, IFT74, NSG2, TLR1, AP3D1, TM9SF4, DRAM2, FEZ1, RAP2A, LMAN2L, VPS54, APBB2, M6PR, APBA2, TLR6, SEC22B, IFT20,
ITGA5, FGFR4, TRAPPC2L, ATF6, TRAPPC11, GABARAPL2, ATP9A, AFTPH, GCC2, TEPSIN, UNC50, SYT1, GOLGA3, VPS13A, PCSK5, COQ6, CDK5RAP2, SLC39A7, POF1B, AP4B1, SULF1, YIPF2, A0A287AK40, RPGR, GARIN3,
PPT1, DKK2, APH1A, CLASP1, P3H2, HFM1, SNX17, LRPAP1, PLSCR1, MAPK15, SHH, ATP8B2, LOC100523747, SCAMP1, SLC35C1, RAB32, AP1AR, KIF1C, ARFGAP2, TMC8, SLC22A13, TRAPPC9, LOC100511343, MALRD1, GLG1,
VPS52, GPSM1, GGA2, F1SRS1, NCSTN, EFHD1, EMP2, QSOX2, CANT1, STING1, ARF5, SPAG17, CLINT1, SGCE, SLC16A13, ABCB6, PTGFRN, LRRK2, DYNC2H1, COPA, PKMYT1, BET1, ACER2, MYO18A, TBC1D23,
I3LUB6, HCK, ASAP2, SLC50A1, CCNI, SURF4, DUSP26, SULF2, ANGEL1, ARHGAP21, COPB2, PIK3C2A, MYH9, MASP2, VPS51, CRELD2, ADCY3, LMTK2, MGAT2, UBXN2B, DBI, GOLPH3L, ERGIC3, CPQ, PLEKHA3,
PCSK6, ADAM10, ARHGAP32, CTLA4, MAPKAP1, TMEM230, OCRL, FGFR2, RAB6B, LMAN1, PRRC1, BOK, VPS53, LRBA, ABCA1, PKD1, GANAB, HOOK3, TLR2, MLANA, MPHOSPH9, CASD1, CLSPN, STX12, DPY30,
TRAPPC3, LIPG, DNAAF6, BECN1, SLC1A6, RNF125, POSTN, GDNF, ARCN1, LAX1, RABGAP1L, NTN3, SYNRG, ARF1, OBSL1, SDF4, KLHL20, HID1, PSEN2, ACO1, ATG9A, CERT1, CALU, RHOBTB3, COG8,
GOLM2, RELCH, TMEM115, AP1M1, DHX58, ZFYVE1, SLC35B2, NOS3, IHH, VIPAS39, CSNK1D, S100A3, ATP2C2, MON2, TRAPPC5, EBAG9, PERP, ARHGEF2, VAMP4, TMEM43, NPC1, TSNAX, SLC10A7, SNX1, WWOX,
TENM2, BACE1, PHETA1, ARFGEF1, CD1E, GASK1A, FHDC1, ZDHHC13, APOE, VPS41, CLN5, FGD1, AP1S2, GAK, GOLGA4, NEDD4, ABCG1, BIRC6, OSBP, FUT4, MANEA, CUX1, CORO7, YIPF5, CDH1,
RP2, RAB14, CPSF6, PLEKHM3, CCDC91, UBXN2A, NECAB3, KBTBD8, HIP1, ARL1, RAB30, COL26A1, TMBIM4

Genes annotated directly: is active in, IBA | located in, IEA (106):
- ITM2B (integral membrane protein 2B)
- LOC397380 (beta-1,4-galactosyltransferase 4)
- GORASP2 (golgi reassembly stacking protein 2)
- GLCE (glucuronic acid epimerase)
- DRC4 (dynein regulatory complex subunit 4)
- YIPF1 (Yip1 domain family member 1)
- ZDHHC21 (zinc finger DHHC-type palmitoyltransferase 21)
- CLN3 (CLN3 lysosomal/endosomal transmembrane protein, battenin)
- GOSR2 (golgi SNAP receptor complex member 2)
- ZDHHC18 (zinc finger DHHC-type palmitoyltransferase 18)
- PAQR3 (progestin and adipoQ receptor family member 3)
- RAB27A (RAB27A, member RAS oncogene family)
- B4GALNT3 (beta-1,4-N-acetyl-galactosaminyltransferase 3)
- GALNT6 (polypeptide N-acetylgalactosaminyltransferase 6)
- TMED7 (transmembrane p24 trafficking protein 7)
- WDR44 (WD repeat domain 44)
- SLC39A11 (solute carrier family 39 member 11)
- ZDHHC22 (zinc finger DHHC-type palmitoyltransferase 22)
- GRINA (glutamate ionotropic receptor NMDA type subunit associated protein 1)
- CCDC170 (coiled-coil domain containing 170)
- LYSMD3 (LysM domain containing 3)
- NDST2 (N-deacetylase and N-sulfotransferase 2)
- TMED9 (transmembrane p24 trafficking protein 9)
- GORASP1 (golgi reassembly stacking protein 1)
- A0A5G2QET8
- GOLGA1 (golgin A1)
- YKT6 (YKT6 v-SNARE homolog)
- IFT57 (intraflagellar transport 57)
- A0A4X1VAJ5
- SLC30A5 (solute carrier family 30 member 5)
- TMED1 (transmembrane p24 trafficking protein 1)
- RAB43 (RAB43, member RAS oncogene family)
- LOC102164641 (zDHHC palmitoyltransferase 4)
- GALNT11 (polypeptide N-acetylgalactosaminyltransferase 11)
- RAB18 (RAB18, member RAS oncogene family)
- PARM1 (prostate androgen-regulated mucin-like protein 1)
- HEATR5B (HEAT repeat containing 5B)
- FAIM2 (Fas apoptotic inhibitory molecule 2)
- TPST1 (tyrosylprotein sulfotransferase 1)
- NDFIP2 (Nedd4 family interacting protein 2)
- ZDHHC15 (zinc finger DHHC-type palmitoyltransferase 15)
- VTI1B (vesicle transport through interaction with t-SNAREs 1B)
- TANGO2 (transport and golgi organization 2 homolog)
- PXYLP1 (2-phosphoxylose phosphatase 1)
- GOLIM4 (golgi integral membrane protein 4)
- NMNAT2 (nicotinamide nucleotide adenylyltransferase 2)
- A0A287AN73
- CLCN5 (chloride voltage-gated channel 5)
- APLP1 (amyloid beta precursor like protein 1)
- PSMG1 (proteasome assembly chaperone 1)
- GNPTG (N-acetylglucosamine-1-phosphate transferase subunit gamma)
- TRAPPC12 (trafficking protein particle complex subunit 12)
- BICD1 (BICD cargo adaptor 1)
- GPER1 (G protein-coupled estrogen receptor 1)
- OSBPL11 (oxysterol binding protein like 11)
- TMF1 (TATA element modulatory factor 1)
- GOLM1 (golgi membrane protein 1)
- CEP83 (centrosomal protein 83)
- VTI1A (vesicle transport through interaction with t-SNAREs 1A)
- CST7 (cystatin F)
- COG1 (component of oligomeric golgi complex 1)
- ZDHHC7 (zinc finger DHHC-type palmitoyltransferase 7)
- B4GALT6 (beta-1,4-galactosyltransferase 6)
- RAB11A (RAB11A, member RAS oncogene family)
- CDC50A (cell division cycle 50 P4-ATPase accessory subunit A)
- CHSY3 (chondroitin sulfate synthase 3)
- TMED10 (transmembrane p24 trafficking protein 10)
- CUL7 (cullin 7)
- GOPC (golgi associated PDZ and coiled-coil motif containing)
- BICD2 (BICD cargo adaptor 2)
- ARFRP1 (ADP ribosylation factor related protein 1)
- STK26 (serine/threonine kinase 26)
- TRIP11 (thyroid hormone receptor interactor 11)
- CLEC16A (C-type lectin domain containing 16A)
- MGAT5B (alpha-1,6-mannosylglycoprotein 6-beta-N-acetylglucosaminyltransferase B)
- MOSMO (modulator of smoothened)
- GCC1 (GRIP and coiled-coil domain containing 1)
- ZDHHC2 (zinc finger DHHC-type palmitoyltransferase 2)
- SPATA16 (spermatogenesis associated 16)
- LARGE1 (LARGE xylosyl- and glucuronyltransferase 1)
- A0A287A169
- B4GAT1 (beta-1,4-glucuronyltransferase 1)
- ZDHHC9 (zinc finger DHHC-type palmitoyltransferase 9)
- STK25 (serine/threonine kinase 25)
- SCRG1 (stimulator of chondrogenesis 1)
- TMED5 (transmembrane p24 trafficking protein 5)
- A0A5G2QZ07
- GALNT2 (polypeptide N-acetylgalactosaminyltransferase 2)
- RAB33B (RAB33B, member RAS oncogene family)
- TPST2 (tyrosylprotein sulfotransferase 2)
- B4GALT2 (beta-1,4-galactosyltransferase 2)
- CLCN3 (chloride voltage-gated channel 3)
- GPR108 (G protein-coupled receptor 108)
- TMEM167A (transmembrane protein 167A)
- ZFPL1 (zinc finger protein like 1)
- ZDHHC3 (zinc finger DHHC-type palmitoyltransferase 3)
- MGAT5 (alpha-1,6-mannosylglycoprotein 6-beta-N-acetylglucosaminyltransferase)
- RAB27B (RAB27B, member RAS oncogene family)
- TMEM165 (transmembrane protein 165)
- TMED3 (transmembrane p24 trafficking protein 3)
- FUT2 (fucosyltransferase 2)
- GASK1B (golgi associated kinase 1B)
- A0A286ZM55
- EXTL3 (exostosin like glycosyltransferase 3)
- SYAP1 (synapse associated protein 1)
- GNPTAB (N-acetylglucosamine-1-phosphate transferase subunits alpha and beta)

Genes annotated directly: is active in, IBA (96):
- ELMOD1 (ELMO domain containing 1)
- LOC100517735
- ZDHHC11 (zinc finger DHHC-type containing 11)
- GLT8D2 (glycosyltransferase 8 domain containing 2)
- ITM2A (integral membrane protein 2A)
- GPR107 (G protein-coupled receptor 107)
- ZDHHC1 (zinc finger DHHC-type containing 1)
- GALNT10 (polypeptide N-acetylgalactosaminyltransferase 10)
- WDR77 (WD repeat domain 77)
- RNF144A (ring finger protein 144A)
- GALNT9 (polypeptide N-acetylgalactosaminyltransferase 9)
- GALNTL5 (polypeptide N-acetylgalactosaminyltransferase like 5)
- TMED11 (transmembrane p24 trafficking protein 11)
- PLOD1 (procollagen-lysine,2-oxoglutarate 5-dioxygenase 1)
- SELENOI (selenoprotein I)
- CAV1 (caveolin 1)
- ITM2C (integral membrane protein 2C)
- ENTPD6 (ectonucleoside triphosphate diphosphohydrolase 6)
- CHPT1 (choline phosphotransferase 1)
- GALNT14 (polypeptide N-acetylgalactosaminyltransferase 14)
- SELENOK (selenoprotein K)
- PLOD3 (procollagen-lysine,2-oxoglutarate 5-dioxygenase 3)
- TMEM87B (transmembrane protein 87B)
- GALNT7 (polypeptide N-acetylgalactosaminyltransferase 7)
- ST6GAL1 (ST6 beta-galactoside alpha-2,6-sialyltransferase 1)
- ST6GAL2 (ST6 beta-galactoside alpha-2,6-sialyltransferase 2)
- FUT2B (fucosyltransferase 2B)
- ZDHHC16 (zinc finger DHHC-type palmitoyltransferase 16)
- C2H11orf24 (chromosome 2 C11orf24 homolog)
- MBTPS1 (membrane bound transcription factor peptidase, site 1)
- EXTL1 (exostosin like glycosyltransferase 1)
- TMBIM1 (transmembrane BAX inhibitor motif containing 1)
- GALNT8 (polypeptide N-acetylgalactosaminyltransferase 8)
- AKR7A2 (aldo-keto reductase family 7 member A2)
- EXT2 (exostosin glycosyltransferase 2)
- PLOD2 (procollagen-lysine,2-oxoglutarate 5-dioxygenase 2)
- RNF149 (ring finger protein 149)
- ZDHHC19 (zinc finger DHHC-type palmitoyltransferase 19)
- CEPT1 (choline/ethanolamine phosphotransferase 1)
- A0A5G2R6H6
- TMED4 (transmembrane p24 trafficking protein 4)
- VAMP7 (vesicle associated membrane protein 7)
- TBC1D5 (TBC1 domain family member 5)
- RAB25 (RAB25, member RAS oncogene family)
- DYM (dymeclin)
- SEC23IP (SEC23 interacting protein)
- A0A5G2R2A0
- LARGE2 (LARGE xylosyl- and glucuronyltransferase 2)
- GALNT18 (polypeptide N-acetylgalactosaminyltransferase 18)
- GALNT5 (polypeptide N-acetylgalactosaminyltransferase 5)
- TBC1D22A (TBC1 domain family member 22A)
- NDST3 (N-deacetylase and N-sulfotransferase 3)
- GLT6D1 (glycosyltransferase 6 domain containing 1)
- GALNT12 (polypeptide N-acetylgalactosaminyltransferase 12)
- ENTPD7 (ectonucleoside triphosphate diphosphohydrolase 7)
- OSBPL9 (oxysterol binding protein like 9)
- ZDHHC6 (zinc finger DHHC-type palmitoyltransferase 6)
- SELENOH (selenoprotein H)
- NDFIP1 (Nedd4 family interacting protein 1)
- IFT27 (intraflagellar transport 27)
- RAB10 (RAB10, member RAS oncogene family)
- PDE4DIP
- GALNT15 (polypeptide N-acetylgalactosaminyltransferase 15)
- PREPL (prolyl endopeptidase like)
- GGTA1 (glycoprotein alpha-galactosyltransferase 1)
- A0A286ZMY0
- ZDHHC14 (zinc finger DHHC-type palmitoyltransferase 14)
- RAB2B (RAB2B, member RAS oncogene family)
- CAV2 (caveolin 2)
- TBC1D1 (TBC1 domain family member 1)
- GALNTL6 (polypeptide N-acetylgalactosaminyltransferase like 6)
- TBC1D22B (TBC1 domain family member 22B)
- TMED6 (transmembrane p24 trafficking protein 6)
- GALNT17 (polypeptide N-acetylgalactosaminyltransferase 17)
- NDST4 (N-deacetylase and N-sulfotransferase 4)
- RAB11B (RAB11B, member RAS oncogene family)
- RAB8A (RAB8A, member RAS oncogene family)
- LOC100525275 (membrane-spanning 4-domains subfamily A member 4A)
- LOC100520329 (amine oxidase [copper-containing] 3)
- GALNT16 (polypeptide N-acetylgalactosaminyltransferase 16)
- ZDHHC24 (zinc finger DHHC-type containing 24)
- RAB37 (RAB37, member RAS oncogene family)
- B4GALNT4 (beta-1,4-N-acetyl-galactosaminyltransferase 4)
- I3LSU6
- INPP5E (inositol polyphosphate-5-phosphatase E)
- LOC100156618
- ZDHHC23 (zinc finger DHHC-type palmitoyltransferase 23)
- STK24 (serine/threonine kinase 24)
- CDC50B (cell division cycle 50 P4-ATPase accessory subunit B)
- ZDHHC20 (zinc finger DHHC-type palmitoyltransferase 20)
- ENTPD4 (ectonucleoside triphosphate diphosphohydrolase 4)
- LOC110256000 (amine oxidase [copper-containing] 3)
- LOC100524609 (transmembrane emp24 domain-containing protein 9)
- CUPIN1 (cupin superfamily member 1)
- DYNAP (dynactin associated protein)
- HEPACAM2 (HEPACAM family member 2)

Genes annotated directly: is active in, IEA | located in, IEA (8):
- ARF6 (ADP ribosylation factor 6)
- TRIM3 (tripartite motif containing 3)
- CIDEB (cell death inducing DFFA like effector b)
- HS3ST1 (heparan sulfate-glucosamine 3-sulfotransferase 1)
- PI4KB (phosphatidylinositol 4-kinase beta)
- B3GALT6 (beta-1,3-galactosyltransferase 6)
- CUL3 (cullin 3)
- GBF1 (golgi brefeldin A resistant guanine nucleotide exchange factor 1)

Genes annotated directly: colocalizes with, IEA (6):
- CAMSAP2 (calmodulin regulated spectrin associated protein family member 2)
- LRP6 (LDL receptor related protein 6)
- PDCD10 (programmed cell death 10)
- PRKCE (protein kinase C epsilon)
- RAB40C (RAB40C, member RAS oncogene family)
- SEC14L1 (SEC14 like lipid binding 1)

Genes annotated directly: is active in, IEA (13):
- ARMH3 (armadillo like helical domain containing 3)
- RBX1 (ring-box 1)
- CHST7 (carbohydrate sulfotransferase 7)
- XYLT1 (xylosyltransferase 1)
- HS6ST1 (heparan sulfate 6-O-sulfotransferase 1)
- TIMM50 (translocase of inner mitochondrial membrane 50)
- DPAGT1 (dolichyl-phosphate N-acetylglucosaminephosphotransferase 1)
- SLC35D2 (solute carrier family 35 member D2)
- HS2ST1 (heparan sulfate 2-O-sulfotransferase 1)
- HS6ST3 (heparan sulfate 6-O-sulfotransferase 3)
- UXS1 (UDP-glucuronate decarboxylase 1)
- CHST3 (carbohydrate sulfotransferase 3)
- TGDS (TDP-glucose 4,6-dehydratase)

Genes annotated directly: located in, IEA; ISS (9):
- PROC (protein C, inactivator of coagulation factors Va and VIIIa)
- VAPB (VAMP associated protein B and C)
- PTGDS (prostaglandin D2 synthase)
- GKN1 (gastrokine 1)
- ADRB2 (adrenoceptor beta 2)
- MYO6 (myosin VI)
- FTCD (formimidoyltransferase cyclodeaminase)
- LDLR (low density lipoprotein receptor)
- GBA1 (glucosylceramidase beta 1)

Genes annotated directly: is active in, IBA; IEA | located in, IEA (8):
CHPF2 B4GALT3 CHPF EXT1 CHSY1 CSGALNACT2 CSGALNACT1 TMED2

Genes annotated directly: located in, ISS; IEA (7):
RAP2B, PRNP, GNAQ, BPNT2, RSAD2, SPEF2, RAB34

Further genes annotated to more specific terms (293):
RASIP1, DRD2, CAMK1G, CSNK1A1, SPRING1, VPS45, WHAMM, STX4, ST3GAL4, EGFR, B3GALT5, PLEKHA8, NSF, LPCAT2, Q15B89, PARP12, DAW1, PIK3R1, FUT8, AP2B1, TMCO1, CNST, STX18, CLTB, RAB36,
MALL, TRAPPC14, B4GALNT1, LYPLA2, TMEM59, ATP8B3, PHAF1, PCSK1N, SYS1, APOO, ST8SIA5, SGMS1, SNX9, MGAT4D, LDLRAD4, ST6GALNAC5, SLC35E2, GSAP, SLC35A3, B3GALNT1, LAMA1, MMP24, CHST10, HS3ST3A1, SPPL2B,
TVP23A, SH3GLB1, CLTA, TRAPPC4, A4GALT, SLC2A4, GLIPR2, RHEB, MOSPD1, B3GNT6, ABCA6, STX10, CHST15, CD27, PLD4, HSPG2, MGAT4C, TRAPPC8, C12H17orf75, SAR1A, TMEM59L, GCNT3, PIKFYVE, TNKS2, LOC100156421,
LOC100524972, MR1, SORT1, DNMBP, COPZ1, CLTC, ROCK1, COG4, MAP6D1, SLC35A1, RAB11FIP3, ST6GALNAC4, TRAPPC2, MYMX, MOB4, SMPD3, C7H6orf89, B3GNT7, MAN2A1, SLC35E4, GCNT7, ERO1A, ABCA5, CHST13, GBA2,
UST, MAP6, SAR1B, MARCHF4, RHBDF1, SNAP29, SLC26A9, MAN2A2, ABCA12, ST6GALNAC3, HOOK2, SCAMP4, HS3ST5, POFUT3, RAB11FIP5, TMEM79, B3GNT8, NBEA, ST3GAL6, PGAP2, CHST8, EIPR1, LOC100152566, RAB12, HS3ST6,
SLC2A1, POMGNT1, ST8SIA6, CAV3, PTGES2, SLC9D1, SLC35A5, B3GNT2, TRAF3IP3, SH3BP5, TNFRSF1A, B3GNT4, HS3ST2, B3GALT2, SLC35B1, SLC18A3, HS3ST3B1, FAAH, DOP1B, QPCTL, B3GAT1, CLBA1, PLCE1, GAD2, SLC35D1,
ST3GAL2, DBNL, COG7, FAM91A1, PLD3, B3GNT3, SLC35E3, BLZF1, HACE1, ARL5A, ST8SIA3, COPZ2, LFNG, GPHRA, GALNT13, CD2AP, RETREG1, GAL3ST4, CLIP3, LOC100522551, MYMK, OAS2, ARFGAP3, SLC35A2, MARCHF9,
UBIAD1, KDELR3, SREBF2, CHST9, CHST11, B3GALT1, CDC42, ST6GALNAC2, WLS, PCSK4, GNPNAT1, ALDH7A1, LOC110255214, GCNT1, ST6GALNAC1, LIMK2, A0A287BBU6, TEX261, B3GAT2, B3GALNT2, B3GALT4, VCPIP1, RGP1, MGAT1, A0A287AQB5,
MGAT4B, COG5, MARCHF2, ERGIC2, COG2, POFUT4, GOLGA7B, TAS2R16, MYO1B, ABCC5, SLC71A1, DOP1A, MANEAL, SLC66A2, A0A5G2QCF0, NAPEPLD, DIPK2A, SCAMP3, ATL1, ERGIC1, OSBPL10, NSFL1C, TMEM181, FNDC3A, SLC35D3,
ST8SIA1, ST6GALNAC6, B3GNT5, GH1, TGFBI, GOLT1B, TMEM87A, PGAP3, GOLT1A, MFNG, HUWE1, RIC1, MGAT4A, CHST12, ATP7A, MAN1C1, CHST14, MS4A7, SLC9A8, RAB26, SLC35G6, ICA1, BACE2, GAL3ST3, SEC16B,
PI4K2B, PITPNB, SREBF1, CHST4, ARL5B, CSNK1E, B4GALT1, BAIAP3, ZDHHC8, CLSTN2, GOLGA7, GLT8D1, RFNG, B3GNT9, TRIM23, PGAP4, B4GALNT2, CLSTN1, CFP, CHST1, HPD, RNF121, RAB21, CLSTN3, TBC1D20,
FZD5, COG6, SAMD8, KDELR2, LMAN1L, CERK, GRM6, ECE2, NAA60, SCFD1, GAL3ST2, AGRP, GAL3ST1, ST3GAL5, LOC100622718, SCAP, UGCG, USP32
